Organism: Nakaseomyces glabratus CBS 138
Source: Gene Ontology annotations
Aspect: biological process
Evidence codes: IDA direct assay

Genes annotated directly (2):
- PDC2 (Pdc2p): acts upstream of or within, IDA PMID:38861404
- THI3 (branched-chain-2-oxoacid decarboxylase THI3): acts upstream of or within, IDA PMID:38861404

GO term: cellular response to vitamin B1
Any process that results in a change in state or activity of a cell (in terms of movement, secretion, enzyme production, gene expression, etc.) as a result of a vitamin B1 stimulus.
Identifier: GO:0071301
Synonyms: cellular response to thiamin; cellular response to thiamine
Parent terms: is a response to vitamin B1; is a cellular response to vitamin; is a cellular response to alcohol; is a cellular response to nitrogen compound
